# erectile

Organism: Homo sapiens
Source: Harmonizome dataset GeneRIF Biological Term Annotations
Set type: biological term
Association: gene-biological term associations from literature-supported statements describing functions of genes
Measurement: association by literature curation

Genes (24):
OPRPN, SMR3A, GUCY1B1, FGF2, OXT, GJA1, PON1, AR, TPM1, IGFBP3, ANGPT1, NOS3, ARG1, ANGPT2, MTHFR, PRKG1, LPA, ACE, P2RY6, GNB3, GH1, KCNMA1, TGFB1, ROCK1
